GMEB1 (glucocorticoid modulatory element binding protein 1)
Homo sapiens, ChEA3, Enrichr query co-occurrence library

Content: the 300 genes that most often appear with the factor in gene lists submitted for enrichment analysis

Co-occurring genes (297):
NCOA3, HHAT, TRAF3, MELTF, BHLHE40, POLR1B, EGR1, HOOK2, PDPK1, HOOK1, PXDN, SRCAP, PKN1, LCOR, PITRM1, JUN, KLF6, CTDSP2, POLR1G, FOS, FEM1C, DDR2, FOXO3, CHD6, FOXJ3,
FOXP1, MYC, FUBP1, ARID5B, POU2F1, SP1, CREB1, JUNB, UBTF, DHX8, DNPEP, ARID1A, E2F2, EFNA2, PHACTR4, ITM2C, YTHDF2, GTPBP4, NR3C1, MEF2D, THRAP3, ZMYND8, FOSL2, SLC2A1, PIGU,
NFIA, CFLAR, ID3, SIN3A, HNRNPU, MCL1, AURKB, GNPDA1, EPRS1, NFKB1, WASF2, IRF2BP2, SERPINB8, PRNP, RERE, GMEB2, SFPQ, HNRNPR, RCC2, GSK3B, LRIG1, IVNS1ABP, MACF1, NFAT5, HIF1A,
NFKB2, DUSP12, HMGA1, SRRM1, EP300, BCL6, CDKN1A, FGFR1, TARDBP, ETS1, JARID2, KLF7, CELSR1, PLPPR3, GDF15, KLF13, MTF2, ZFHX3, CLIC4, NFIC, RUNX1, MDM4, HIVEP3, KIF1B, DUSP6,
BCL2L1, MARCKSL1, SRSF4, FKBP5, RBBP4, SOX4, CTCF, BTG2, NOL9, ENO1, RORA, ID2, BAZ2A, ETV3, HP1BP3, MXI1, EYA3, CTPS1, RCC1, ETV6, ETS2, CREBBP, NR4A2, MACO1, INSL3,
SRSF10, SIRT1, GDNF, EPB41, SERBP1, PTBP1, ATF6, NFE2L2, MRTFA, GATAD2B, TINAGL1, CUX1, MXD1, DDIT4, TCF7L1, NCOA2, MGAM, VSIG2, SPEN, KHDRBS1, NSD1, TCF7L2, FOXO1, AGO3, PUM1,
HOOK3, ILF3, DDOST, NR2C2, SMAD3, PPRC1, ACOT7, ZZZ3, PHC2, MRTO4, FADS1, EPC1, DHX15, ELOA, SRMS, MRPS7, KDM1A, FLNB, CPEB4, BCL3, ATF3, THBS1, UBE4B, MLF2, YY1,
KMT5B, FUS, XBP1P1, ELF2, JUND, ZBTB40, BMAL1, FOSB, PMEPA1, LDLR, DPYSL2, HIVEP2, CSTB, IRF1, KHSRP, KAT6B, STAT3, IER5, ABL2, CELF2, SESN2, TEAD1, PKNOX1, PRKCSH, GARS1,
TPM1, AGO2, ETV5, CISD2, YARS1, WNK1, ELK4, NR5A1, CAMTA1, TUT4, LUZP1, POPDC1, BRD2, PFKFB3, MAPK1, VEGFA, ZEB2, PTP4A2, PRDM2, GNB1, KCNH4, TAOK1, ARID2, NFATC3, POGZ,
KPNA6, MKNK2, DNMT3A, ACTG1, ZEB1, RBM15, USP48, SLC25A33, SGK1, PATZ1, NR4A1, PLXNA2, MLLT10, CHD7, ZFX, EGR2, NOLC1, GABPB1, KLF4, ACTN1, KDM5B, ARHGEF2, AK2, TRIM24, FASN,
YWHAZ, RNF19B, ACTB, HNRNPF, DUSP5, ARID3A, KDM6B, GLUL, CEBPB, ARNT, MAZ, JMJD1C, MBD4, MNT, ZFP36L1, LPP, UBE2I, LONP1, CREM, POLR2D, CD44, LRP8, STK40, DNMT1, SQSTM1,
NR1D1, MAFG, ZMIZ1, GATD3, ECE1, GADD45B, HECA, ZNF292, KLF3, TNRC6B, MAFF, WAC, FANCA, AHNAK, ENAH, BACH2, HMGN2, ERRFI1, KMT2C, ANKRD11, ZBTB7A, SREBF1
